# cell redox homeostasis

Organism: Xenopus laevis
Source: Gene Ontology annotations
Aspect: biological process
Evidence codes: IEA electronic annotation; ISS sequence or structural similarity

Any process that maintains the redox environment of a cell or compartment within a cell.

Genes annotated directly (5):
- sephs1.S (selenophosphate synthetase 1 S homeolog): acts upstream of or within, IEA
- sephs1.L (selenophosphate synthetase 1 L homeolog): acts upstream of or within, ISS; IEA
- nxnl1.L (nucleoredoxin like 1 L homeolog): acts upstream of or within, ISS
- gsr.L (glutathione reductase L homeolog): acts upstream of or within, IEA
- txnrd3.L (thioredoxin reductase 3 L homeolog): acts upstream of or within, IEA

Identifier: GO:0045454
Parent terms: is a cellular homeostasis
